GO term: U5 snRNA 3'-end processing
Species: Saccharomyces cerevisiae S288C
Database: Gene Ontology annotations
Description: Any process involved in forming the mature 3' end of a U5 snRNA molecule.
Identifier: GO:0034476
Synonyms: U5 snRNA 3' end processing
Parent terms: is a snRNA 3'-end processing
Aspect: biological process
Evidence codes: IBA biological aspect of ancestor; IDA direct assay; IGI genetic interaction; IMP mutant phenotype

Genes annotated directly (11):
- LRP1 (Lrp1p): involved in, IMP PMID:12972615
- MTR4 (ATP-dependent RNA helicase MTR4): involved in, IMP PMID:10508172
- REX2 (Rex2p): involved in, IGI with RNH70 PMID:10716935; IGI with REX3 PMID:10716935
- REX3 (RNA exonuclease): involved in, IGI with RNH70 PMID:10716935; IGI with REX2 PMID:10716935
- RNH70 (Rnh70p): involved in, IGI with REX2 PMID:10716935; IGI with REX3 PMID:10716935
- RNT1 (ribonuclease III): involved in, IMP PMID:10508172; IDA PMID:9334335; IMP PMID:9334335
- RRP42 (exosome non-catalytic core subunit RRP42): involved in, IBA
- RRP43 (exosome non-catalytic core subunit RRP43): involved in, IBA
- RRP45 (exosome non-catalytic core subunit RRP45): involved in, IGI with RNT1 PMID:10508172; IMP PMID:10508172; IBA
- RRP6 (exosome nuclease subunit RRP6): involved in, IGI with RNT1 PMID:10508172; IMP PMID:10508172
- SKI6 (exosome non-catalytic core subunit SKI6): involved in, IGI with RNT1 PMID:10508172; IMP PMID:10508172
